GO term: mitochondrial DNA repair
Species: Canis lupus familiaris
Database: Gene Ontology annotations
Description: The process of restoring mitochondrial DNA after damage.
Identifier: GO:0043504
Parent terms: is a DNA repair; is a mitochondrial DNA metabolic process
Aspect: biological process
Evidence codes: IEA electronic annotation

Genes annotated directly: involved in, IEA (4):
- DNA2 (DNA replication helicase/nuclease 2)
- LIG3 (DNA ligase 3)
- MGME1 (mitochondrial genome maintenance exonuclease 1)
- NEURL4 (neuralized E3 ubiquitin protein ligase 4)
